Organism: Homo sapiens
Source: Enrichr library Human Phenotype Ontology
Set type: genes associated with a phenotype
Resource: http://www.human-phenotype-ontology.org/

Genes (41):
ALX1, ANKRD11, BCR, BMP4, CLP1, CPAP, CRKL, EDA, EDN3, EDNRB, ESCO2, FLNB, FRAS1, FREM2, GJA1, GRIP1, HDAC4, MAPK1, MGP, MIPOL1, MITF, MYH3, NAA10, NOG, NSUN2,
OFD1, ORC4, PAX3, PCNT, PIK3R1, PLEC, RECQL4, RIPK4, SCARF2, SIX6, SOX10, SRCAP, TBX1, TP63, TRPS1, UBR1

Gene set: Underdeveloped nasal alae (HP:0000430)
